Gene set: positive regulation of cell communication
Species: Homo sapiens
Database: Harmonizome dataset GO Biological Process Annotations 2015
Description: Any process that increases the frequency, rate or extent of cell communication. Cell communication is the process that mediates interactions between a cell and its surroundings. Encompasses interactions such as signaling or attachment between one cell and another cell, between a cell and an extracellular matrix, or between a cell and any other aspect of its environment. (Gene Ontology, GO_0010647)
Link: http://amigo.geneontology.org/amigo/term/GO:0010647
Set type: biological process

Genes (1357):
AACS AAK1 ABCA7 ABL1 ABL2 ABRA ACKR3 ACP3 ACVR1 ACVR1B ACVR2A ACVR2B ACVRL1 ADA ADAM17 ADAM8 ADAM9 ADAMTS20 ADAMTS3 ADCYAP1 ADGRG1 ADIPOQ ADIPOR1 ADORA1 ADORA2B
ADORA3 ADRA1A ADRA1B ADRA2A ADRA2B ADRA2C ADRB1 ADRB2 ADRB3 AFAP1L2 AGPAT1 AGPAT2 AGT AGTR2 AJUBA AKAP12 AKAP5 AKAP6 AKR1C2 AKR1C3 AKT1 ALK ALOX12B ALOX15 ALOX15B
ALS2 AMER1 ANGPT1 ANK3 ANKRD1 ANKRD17 ANKRD6 APAF1 APC APOA1 APOL3 ARHGAP1 ARHGAP4 ARHGAP6 ARHGAP8 ARL2BP ARL6IP5 ARNT ARRB1 ARRB2 ARRDC3 ASCL1 ASPM ASPNAT ASXL1
ASXL2 ATG7 ATM ATP2C1 ATP5IF1 ATP6AP1 ATP6AP2 ATP6V0C ATP6V1C2 ATR AVPI1 AXIN1 AXIN2 AXL BAD BAG4 BAK1 BAMBI BANK1 BAX BCAP31 BCL10 BCL2 BCL2L1 BCL2L11
BCLAF1 BECN1 BID BIK BIRC2 BIRC3 BIRC7 BIRC8 BLK BLNK BMAL1 BMF BMP10 BMP15 BMP2 BMP3 BMP4 BMP5 BMP6 BMP7 BMP8A BMP8B BMPER BMPR1A BMPR1B
BMPR2 BNIP3 BRAF BRD4 BST2 BUB1 C18orf32 C1QBP C1QTNF1 C1QTNF12 C1QTNF2 C1QTNF3 C2CD2L C3 C5 C5AR1 C5AR2 CA2 CA7 CAMK2B CAMK2D CANT1 CAPN10 CAPRIN2 CARD10
CARD11 CARD14 CARD9 CARTPT CASP1 CASP10 CASP2 CASP8 CAT CAV1 CAV2 CAVIN3 CBL CC2D1A CCBE1 CCDC22 CCL19 CCL2 CCL21 CCL3 CCL5 CCN1 CCN2 CCNQ CCR1
CCR7 CD180 CD226 CD24 CD27 CD28 CD36 CD38 CD3E CD4 CD40 CD44 CD63 CD74 CD80 CD81 CD8A CDC42 CDC73 CDH13 CDH2 CDH3 CDK1 CDK10 CDK5RAP3
CDKN1C CDKN2AIP CDKN2B CDON CFLAR CHD5 CHI3L1 CHN1 CHN2 CHP2 CHRNB2 CHSY1 CHUK CIB1 CIDEB CITED1 CITED2 CLCF1 CLEC6A CLNK CLTRN CMTM3 CNTF CNTN2 CNTNAP1
COA8 COL1A1 COL3A1 COPS8 CRADD CRB2 CREB1 CREBRF CRH CRHR1 CRHR2 CRIPTO CRK CRKL CRLF1 CRLF3 CSF1 CSF1R CSF2 CSF3 CSK CSNK1A1 CSNK1D CSNK1G2 CSNK2A1
CSNK2B CSPG4 CTBP2 CTDNEP1 CTF1 CTH CTNNA1 CTNNB1 CTSC CTSH CXCL10 CXCL11 CXCL9 CXCR4 CXXC5 CYLD CYP1B1 CYP27B1 CYSLTR2 DAB2 DAB2IP DACT1 DAPK3 DAXX DBI
DBNL DCC DCDC2 DDIT3 DDRGK1 DDX17 DDX5 DDX60 DEDD2 DEPDC1B DGKI DHX58 DIRAS1 DIRAS2 DISC1 DIXDC1 DKK1 DKK2 DLG4 DLL1 DLX5 DMTN DNAJC27 DNM1L DOC2B
DRD1 DRD2 DRD3 DRD4 DSTYK DTNBP1 DUSP15 DUSP19 DUSP22 DVL1 DVL2 DVL3 DYNC2H1 DYNLL1 DYNLL2 E2F1 ECM1 ECT2 EDA EDA2R EDAR EDN1 EDN3 EDNRA EEF1D
EEF1E1 EFNA1 EGF EGFR EGR1 EI24 EIF2A EIF2AK2 EIF2AK3 ELANE ELAPOR1 EMP2 ENG EPGN EPHA4 EPHA8 EPO EPS8 ERBB2 ERBB3 ERBB4 ERCC6 EREG ERN1 ERP29
ESM1 ESR1 EVC EYA1 EZH2 F10 F2 F2R F2RL1 F3 F7 FADD FAF1 FAM110C FAM162A FAS FASLG FBH1 FBXL15 FBXW7 FCER1A FCRL2 FFAR4 FGA FGB
FGF1 FGF10 FGF18 FGF19 FGF2 FGF20 FGF21 FGF23 FGF4 FGF9 FGFBP1 FGFBP3 FGFR1 FGFR2 FGFR3 FGFR4 FGG FGR FIS1 FKBP1A FKBP8 FLCN FLNA FLT1 FLT3
FLT4 FOXA1 FOXA2 FOXD1 FPR1 FRAT1 FRAT2 FRS2 FYN FZD1 FZD10 FZD2 FZD4 FZD5 FZD7 FZD8 G0S2 GAB1 GADD45A GADD45B GADD45G GAL GALR1 GAREM1 GAS1
GAS6 GATA3 GATA4 GCG GCK GCNT2 GDF1 GDF10 GDF11 GDF15 GDF2 GDF3 GDF5 GDF6 GDF7 GDF9 GFAP GFI1 GH1 GHR GHRH GHRHR GHRL GHSR GIP
GIPC1 GIPR GJA1 GJA5 GLI1 GLIPR2 GLUD1 GLUL GNAI2 GNG3 GOLPH3 GOLT1B GPC3 GPER1 GPLD1 GPR183 GPR37 GPR37L1 GPR55 GPR68 GPRC5B GPX1 GRAP GRAP2 GRB10
GRB14 GRB2 GRB7 GREM1 GRIK1 GRIK2 GRM1 GRM4 GRM5 GSDME GSK3A GSK3B GSN GSX2 GZMB HACD3 HAND2 HAP1 HAX1 HBEGF HCAR2 HCRT HCST HDAC3 HDAC6
HES1 HES5 HEXIM1 HFE HGF HHEX HIC1 HIF1A HIPK2 HMGCR HMOX1 HOMER1 HPSE HPX HRAS HRK HSH2D HTR2A HTR2B HTR2C HTR6 HTRA2 HTT HYAL2 ICAM1
IFNA2 IFNB1 IFNG IFNL1 IFT172 IFT80 IFT88 IGF1 IGF1R IGF2 IGFBP3 IGFBP4 IGFBP5 IHH IKBKB IKBKE IKBKG IL10 IL11 IL12A IL12B IL13 IL15 IL18 IL18R1
IL19 IL1A IL1B IL1RN IL2 IL20 IL20RA IL21 IL23A IL23R IL24 IL26 IL3 IL31RA IL4 IL5 IL6 IL6R IL6ST ILDR1 ILK INCA1 ING2 ING5 INHA
INHBA INHBB INHBC INHBE INS INSR INTU IQGAP3 IRAK1 IRAK2 IRAK4 IRF3 IRF7 IRS1 IRS2 IRS4 ISL1 ITGA1 ITGA2 ITGA5 ITGA8 ITGAL ITGB1 ITGB1BP1 ITGB3
ITM2C ITPKB ITPR3 ITSN1 ITSN2 JAG1 JAK2 JAK3 JUP KANK1 KCNN4 KDR KHDRBS1 KIDINS220 KIF5B KIF7 KISS1R KIT KITLG KL KLB KLK14 KLK5 KLK6 KMT2D
KRAS KSR1 L1CAM LAMA2 LAMTOR1 LAMTOR2 LAMTOR3 LAMTOR4 LAMTOR5 LANCL2 LARP1 LASP1 LAT LBP LCK LDLRAP1 LEFTY1 LEFTY2 LEP LFNG LGALS1 LGALS9 LGI1 LGR4 LGR5
LGR6 LHCGR LIF LIMS1 LIMS2 LITAF LMCD1 LMO3 LPAR1 LPAR2 LPAR3 LRG1 LRP5 LRP6 LRRK1 LRRK2 LRRTM1 LRRTM2 LSM14A LTBR LTF LURAP1 LY86 LY96 LYN
MACF1 MADD MAGED1 MAGI3 MAL MALT1 MAP2K1 MAP2K2 MAP2K3 MAP2K4 MAP2K5 MAP2K6 MAP2K7 MAP3K1 MAP3K10 MAP3K11 MAP3K12 MAP3K13 MAP3K14 MAP3K15 MAP3K19 MAP3K2 MAP3K20 MAP3K21 MAP3K3
MAP3K4 MAP3K5 MAP3K6 MAP3K7 MAP3K8 MAP3K9 MAP4K1 MAP4K2 MAP4K5 MAPK1 MAPK10 MAPK11 MAPK14 MAPK3 MAPK8 MAPK8IP1 MAPK8IP2 MAPK8IP3 MAPK9 MAPKAPK2 MAPKAPK3 MAPKAPK5 MAS1 MAVS MBD2
MBD5 MC1R MCL1 MCU MDFI MDFIC MECP2 MED1 MEF2C MEIS3 MEN1 MESP1 MET MFF MFNG MIB2 MID1 MID2 MIER1 MIF MINK1 MLLT11 MLLT3 MLST8 MMD2
MMP9 MOAP1 MOG MOS MPP7 MST1R MSTN MSX1 MSX2 MT3 MTDH MTOR MUC20 MUL1 MYD88 MYDGF MYO1C MYOC MYOCD MYORG MYRIP NACC2 NCK1 NCK2 NDFIP1
NDFIP2 NDRG4 NEDD4 NEK1 NEK10 NEK6 NENF NEURL1 NEUROD2 NF1 NFAM1 NFATC4 NFKB1 NGF NGFR NHERF1 NKD1 NKX3-1 NKX6-1 NLE1 NLGN1 NLGN2 NLGN3 NLRC5 NLRP12
NMB NMT1 NMU NOD1 NOD2 NODAL NOS1 NOS1AP NOTCH1 NOTCH2 NOX1 NOX4 NPNT NPS NPTN NR0B2 NR1H3 NR2C1 NR2E1 NRARP NRAS NRG1 NRK NRP1 NRXN1
NTF3 NTRK1 NTRK2 NTRK3 NUP62 OGA OPRM1 OSBPL8 OSM OXCT1 OXT OXTR P2RX2 P2RX3 P2RX4 P2RX5 P2RX7 P2RY1 PAFAH1B1 PAFAH1B2 PAG1 PAK1 PAK2 PAK3 PARK7
PARP1 PAX6 PCK2 PDCD10 PDCD5 PDCD7 PDE5A PDE6G PDE6H PDGFA PDGFB PDGFRA PDGFRB PDIA3 PDX1 PEA15 PELI1 PELI2 PELI3 PF4 PFKFB2 PFKM PHIP PHPT1 PIAS4
PIDD1 PIK3AP1 PIK3CB PIK3CG PIK3R1 PIK3R5 PIK3R6 PIM2 PINK1 PKD2 PKN1 PLA2G1B PLA2G2A PLA2G5 PLA2G6 PLA2R1 PLAGL2 PLAUR PLCB1 PLCE1 PLCG1 PLEKHF1 PLEKHG5 PLK2 PLXNB1
PMAIP1 PML POR PPARD PPIF PPM1A PPP1CA PPP2R1A PPP2R1B PPP3CB PPP3CC PPP3R1 PPP5C PRKAA1 PRKCA PRKCB PRKCD PRKCE PRKCH PRKCZ PRKD1 PRKD2 PRKN PRKRA PRL
PROK1 PROK2 PRR5 PRR5L PRRX1 PRRX2 PSEN1 PSEN2 PSMA1 PSMA2 PSMA3 PSMA4 PSMA5 PSMA6 PSMA7 PSMA8 PSMB1 PSMB10 PSMB11 PSMB2 PSMB3 PSMB4 PSMB5 PSMB6 PSMB7
PSMB8 PSMB9 PSMC1 PSMC2 PSMC3 PSMC4 PSMC5 PSMC6 PSMD1 PSMD10 PSMD11 PSMD12 PSMD13 PSMD14 PSMD2 PSMD3 PSMD4 PSMD5 PSMD6 PSMD7 PSMD8 PSMD9 PSME1 PSME2 PSME3
PSME4 PSMF1 PTEN PTGDR2 PTGIR PTGIS PTGS2 PTH PTK2 PTK2B PTPN11 PTPN6 PTPRC PTPRJ PXN PYCARD RAB12 RAB3B RAB3GAP1 RAB8B RAC1 RACK1 RAD9A RAF1 RALB
RAP1A RAP1B RAPGEF1 RAPGEF2 RAPSN RARA RASD2 RASGEF1A RASGRF1 RASGRP1 RASGRP4 RASL10B RBCK1 RBP4 RBPJ RBPMS RC3H1 RC3H2 REL RELA RELN RET RETN RFNG RGS14
RHEB RHOA RHOC RICTOR RIPK1 RIPK2 RIPK3 RMP64 RNF111 RNF146 RNF220 RNF31 ROR2 RPS27A RPS3 RPTOR RRAGA RRAGB RRAGC RRAGD RSAD2 RSPO1 RSPO2 RSPO3 RSPO4
RUNX1 RUNX3 RUSC1 RWDD3 RYK S100A12 S100A13 S100A4 S100A7 S100A8 S100A9 S100B S1PR2 SAA1 SALL1 SASH1 SBK2 SCIMP SCOC SDCBP SECTM1 SELP SEMA4C SEMA4D SEMA5A
SEMA7A SEPTIN4 SERINC3 SERP1 SERPINA12 SERPINE2 SERPINF2 SFN SFPQ SFRP1 SFRP2 SFRP4 SH2B2 SH2D1A SH2D2A SH2D3A SH2D3C SH3BGR SH3BGRL SH3BP2 SHANK2 SHANK3 SHARPIN SHB SHC1
SHC2 SHH SHISA5 SHOC2 SHOX2 SIAH1 SIGLEC1 SIRT1 SKAP1 SKAP2 SKI SKIL SKP2 SLA SLA2 SLC1A3 SLC20A1 SLC24A2 SLC30A8 SLC35B2 SLC35H1 SLC38A9 SLC44A2 SLC9A1 SMAD2
SMAD3 SMAD4 SMARCA4 SMO SMURF2 SNAP25 SNAP47 SNCA SNW1 SNX4 SOCS2 SOD1 SORBS1 SORBS3 SOS1 SOS2 SOX11 SOX2 SOX4 SOX9 SPAG9 SPHK1 SPIN1 SPOP SPRED1
SPRED2 SPRY2 SQSTM1 SRC SRI SRPX SSTR4 STAM STAP1 STARD10 STAT3 STEAP3 STK11 STK25 STK3 STK36 STK4 STRA6 STX1A STX1B STX3 STX4 SULF1 SULF2 SUPT5H
SYDE1 SYK SYNJ1 SYNJ2BP SYT1 TAB1 TAB2 TAB3 TAC1 TACR1 TACR2 TAOK1 TAOK2 TAOK3 TARDBP TBK1 TBX1 TCF7L2 TEK TENM1 TERF2IP TERT TESPA1 TFAP4 TFDP1
TFF2 TFG TGFA TGFB1 TGFB1I1 TGFB2 TGFB3 TGFBR1 TGFBR3 TGM2 THBS1 THPO TICAM1 TIMP2 TIRAP TLR2 TLR3 TLR4 TLR5 TLR6 TLR7 TLR9 TMED4 TMEM101 TMEM198
TMEM9B TMF1 TMOD2 TNF TNFRSF10A TNFRSF10B TNFRSF11A TNFRSF12A TNFRSF19 TNFRSF1A TNFSF10 TNFSF11 TNFSF14 TNFSF15 TNIK TNIP2 TNKS TNKS2 TNR TOB1 TOR1A TP53 TP53BP2 TP53INP1 TP63
TP73 TPD52L1 TRADD TRAF2 TRAF3IP2 TRAF4 TRAF5 TRAF6 TRAF7 TRAT1 TRDN TREM2 TRH TRIM13 TRIM15 TRIM16 TRIM22 TRIM25 TRIM32 TRIM38 TRIM39 TRIM5 TRIM62 TRIM8 TRIP6
TRPM4 TRPS1 TSPAN14 TSPAN5 TSPAN6 TSPYL5 TTK TWSG1 TXK TXN UBA52 UBB UBC UBD UBE2I UBE2N UBE2O UBE3A UBR5 UCN UCN3 ULK1 ULK3 UNC13A UNC13B
UNC5B UNC5CL USP17L2 USP34 UTS2 VAMP2 VAMP7 VAMP8 VANGL2 VAPA VAV3 VEGFA VSIR VTN WAC WDFY3 WLS WNT1 WNT10B WNT11 WNT16 WNT2 WNT2B WNT3A WNT4
WNT5A WNT7A WNT7B WNT8A WNT8B WNT9A WWC1 WWOX XBP1 XDH XIAP YAP1 YWHAB YWHAE YWHAG YWHAH YWHAQ YWHAZ ZAP70 ZBED3 ZBP1 ZDHHC13 ZDHHC17 ZEB2 ZFP91
ZNF205 ZNF385A ZNF423 ZNF622 ZP3 ZRANB1 ZSWIM2
